regulation of lamellipodium organization
Homo sapiens, Harmonizome dataset GO Biological Process Annotations 2025

Any process that modulates the frequency, rate or extent of lamellipodium organization. (Gene Ontology, GO_1902743)

Link: http://amigo.geneontology.org/amigo/term/GO:1902743
Set type: biological process
Association: gene-biological process associations from curated gene annotations
Measurement: association by literature curation

Genes (13):
- CARMIL1 (capping protein regulator and myosin 1 linker 1)
- CARMIL2 (capping protein regulator and myosin 1 linker 2)
- CD44 (CD44 molecule (IN blood group))
- CDC42 (cell division cycle 42)
- DMTN (dematin actin binding protein)
- EPHA2 (EPH receptor A2)
- FER (FER tyrosine kinase)
- PDPN (podoplanin)
- RNASE1 (ribonuclease A family member 1, pancreatic)
- TWF1 (twinfilin actin binding protein 1)
- TWF2 (twinfilin actin binding protein 2)
- VIL1 (villin 1)
- WAS (WASP actin nucleation promoting factor)
